# beta-mannosidosis

Organism: Rattus norvegicus
Source: Alliance of Genome Resources disease annotations
Evidence codes: IEA electronic annotation

A lysosomal storage disease that has material basis in deficiency of the beta-A-manosidase enzyme resulting in the disruption of N-linked glycoprotein oligosaccharide catabolism.

Associated genes (1):
- Manba (mannosidase beta): implicated via orthology, IEA based on MANBA (Hsa), Manba (Mmu)

Identifier: DOID:3633
Synonyms: BETA-D-MANNOSIDOSIS; beta-mannosidase deficiencies; beta Mannosidase Deficiency; beta-Mannosidoses; Lysosomal beta A Mannosidosis; Lysosomal beta-Mannosidase Deficiencies
Parent terms: is a lysosomal storage disease; is a Mannosidase Deficiency Diseases
